Organism: Homo sapiens
Source: miEAA, TransmiR Transcription factors precursor

microRNAs (3):
- hsa-mir-4263
- hsa-mir-4485
- hsa-mir-5087

microRNA set: ZC3H8
